# ACITRETIN

Organism: Homo sapiens
Source: Enrichr library DGIdb Drug Targets 2024
Set type: protein targets of a drug or compound
Resource: https://dgidb.org/

Genes (14):
- RXRA (retinoid X receptor alpha)
- RXRG (retinoid X receptor gamma)
- KAT2A (lysine acetyltransferase 2A)
- RARB (retinoic acid receptor beta)
- IL1B (interleukin 1 beta)
- RAPGEF4 (Rap guanine nucleotide exchange factor 4)
- USP1 (ubiquitin specific peptidase 1)
- KDM4A (lysine demethylase 4A)
- VDR (vitamin D receptor)
- GMNN (geminin DNA replication inhibitor)
- RARG (retinoic acid receptor gamma)
- RXRB (retinoid X receptor beta)
- RARA (retinoic acid receptor alpha)
- MAPT (microtubule associated protein tau)
